Organism: Homo sapiens
Source: miEAA, GO Annotations indirect mature

microRNAs (84):
hsa-miR-100-5p hsa-miR-1228-3p hsa-miR-125b-1-3p hsa-miR-1260b hsa-miR-1261 hsa-miR-1271-5p hsa-miR-128-3p hsa-miR-1303 hsa-miR-132-3p hsa-miR-140-3p hsa-miR-182-5p hsa-miR-183-5p hsa-miR-188-5p hsa-miR-18a-3p hsa-miR-18a-5p hsa-miR-192-5p hsa-miR-193a-3p hsa-miR-193b-3p hsa-miR-193b-5p hsa-miR-196a-3p hsa-miR-197-3p hsa-miR-21-5p hsa-miR-210-3p hsa-miR-212-3p hsa-miR-215-5p
hsa-miR-216a-3p hsa-miR-221-3p hsa-miR-29b-2-5p hsa-miR-30a-5p hsa-miR-30b-5p hsa-miR-30c-1-3p hsa-miR-30c-5p hsa-miR-30d-5p hsa-miR-30e-5p hsa-miR-3128 hsa-miR-3190-5p hsa-miR-331-3p hsa-miR-331-5p hsa-miR-34a-5p hsa-miR-3681-3p hsa-miR-3681-5p hsa-miR-374b-3p hsa-miR-376a-2-5p hsa-miR-376b-5p hsa-miR-376c-5p hsa-miR-377-3p hsa-miR-3910 hsa-miR-3941 hsa-miR-411-5p hsa-miR-4643
hsa-miR-466 hsa-miR-4666b hsa-miR-4672 hsa-miR-4729 hsa-miR-4766-3p hsa-miR-4775 hsa-miR-4789-3p hsa-miR-4797-5p hsa-miR-483-5p hsa-miR-488-3p hsa-miR-5011-3p hsa-miR-509-3p hsa-miR-548an hsa-miR-548p hsa-miR-5580-5p hsa-miR-5692a hsa-miR-5693 hsa-miR-5696 hsa-miR-579-3p hsa-miR-585-5p hsa-miR-590-3p hsa-miR-6076 hsa-miR-6509-5p hsa-miR-664b-3p hsa-miR-6797-3p
hsa-miR-6832-5p hsa-miR-6849-5p hsa-miR-6866-3p hsa-miR-759 hsa-miR-891a-3p hsa-miR-892b hsa-miR-92a-3p hsa-miR-936 hsa-miR-96-5p

microRNA set: arginine metabolic process (GO:0006525)
